Organism: Homo sapiens
Source: Rat Genome Database disease ontology annotations
Evidence codes: ISS sequence or structural similarity

Genes annotated directly (1):
- GON4L (gon-4 like): ISS from MouseDO

Further genes annotated to more specific terms (6):
KDR, MIR155, MTUS1, PIK3R1, PTGS1, UCHL1

Disease: salivary gland cancer
An oral cavity cancer that is located in the salivary gland.
Identifier: DOID:8850
Synonyms: cancer of salivary gland; malignant neoplasm of salivary gland; malignant tumor of the salivary gland
Parent terms: is a oral cavity cancer; is a Salivary Gland Neoplasms
Child terms with annotated genes: salivary gland carcinoma (5); epithelial-myoepithelial carcinoma (1)
